Compound: WAY-311026
Species: Homo sapiens
Database: Probes & Drugs

Targets (5):
- NPSR1 (neuropeptide S receptor 1): biochemical pActivity 5.0
- ALDH1A1 (aldehyde dehydrogenase 1 family member A1): biochemical pActivity 4.8
- MAPK1 (mitogen-activated protein kinase 1): biochemical pActivity 4.4
- TSHR (thyroid stimulating hormone receptor): biochemical pActivity 4.8
- RECQL (RecQ like helicase): biochemical pActivity 5.45
